Compound: WAY-330072
Species: Homo sapiens
Database: Probes & Drugs

Targets (4):
- ALOX15 (arachidonate 15-lipoxygenase): biochemical pActivity 4.7
- AMPC: biochemical pActivity 5.7
- HSD17B10 (hydroxysteroid 17-beta dehydrogenase 10): biochemical pActivity 5.9
- TP53 (tumor protein p53): biochemical pActivity 5.25
